BECLOMETHASONE DIPROPIONATE
Homo sapiens, DSigDB

Evidence: ChEMBL activity

Targets (1):
- NFE2L2 (NFE2 like bZIP transcription factor 2): Potency 5.8 nM
